Oltipraz
Homo sapiens, DSigDB

Evidence: ChEMBL activity

Targets (2):
- PTPN11 (protein tyrosine phosphatase non-receptor type 11)
- PTPN1 (protein tyrosine phosphatase non-receptor type 1)
